Organism: Homo sapiens
Source: Enrichr library DGIdb Drug Targets 2024
Set type: protein targets of a drug or compound
Resource: https://dgidb.org/

Genes (13):
- AKT1 (AKT serine/threonine kinase 1)
- CFLAR (CASP8 and FADD like apoptosis regulator)
- FGFR1 (fibroblast growth factor receptor 1)
- FGFR2 (fibroblast growth factor receptor 2)
- FGFR3 (fibroblast growth factor receptor 3)
- FGFR4 (fibroblast growth factor receptor 4)
- FLT1 (fms related receptor tyrosine kinase 1)
- FLT4 (fms related receptor tyrosine kinase 4)
- KDR (kinase insert domain receptor)
- KIT (KIT proto-oncogene, receptor tyrosine kinase)
- PDGFRA (platelet derived growth factor receptor alpha)
- PDGFRB (platelet derived growth factor receptor beta)
- PIK3CA (phosphatidylinositol-4,5-bisphosphate 3-kinase catalytic subunit alpha)

Set: NINTEDANIB
